regulation of timing of anagen (GO:0051884)
Rattus norvegicus, miEAA, GO Annotations indirect mature

microRNAs (1):
rno-miR-200a-3p
